Lymphocyte cells, Ileum
Mus musculus, singleCellBase

Subtypes: Innate lymphoid cells (ILCs)
Papers: Paneth Cell-Derived Lysozyme Defines the Composition of Mucolytic Microbiota and the Inflammatory Tone of the Intestine
Tissue: Ileum

Markers, PMID 32814028 (7):
- Areg (amphiregulin)
- Il13 (interleukin 13)
- Il5 (interleukin 5)
- Il1rl1 (interleukin 1 receptor-like 1)
- Il4 (interleukin 4)
- Klrg1 (killer cell lectin-like receptor subfamily G, member 1)
- Gata3 (GATA binding protein 3)
